GO term: negative regulation of CD4-positive, alpha-beta T cell activation
Species: Mus musculus
Database: Gene Ontology annotations
Description: Any process that stops, prevents or reduces the frequency, rate or extent of CD4-positive, alpha-beta T cell activation.
Identifier: GO:2000515
Parent terms: is a negative regulation of alpha-beta T cell activation; is a regulation of CD4-positive, alpha-beta T cell activation
Regulates: negatively regulates CD4-positive, alpha-beta T cell activation
Child terms with annotated genes: negative regulation of CD4-positive, alpha-beta T cell differentiation (29); negative regulation of T-helper 1 cell activation (1); negative regulation of CD4-positive, alpha-beta T cell proliferation (8)
Aspect: biological process
Evidence codes: IEA electronic annotation; ISO sequence orthology

Genes annotated directly (2):
- Tarm1 (T cell-interacting, activating receptor on myeloid cells 1): involved in, ISO
- Twsg1 (twisted gastrulation BMP signaling modulator 1): involved in, IEA; ISO

Further genes annotated to more specific terms (35):
Anxa1, Arg2, Ascl2, Bcl6, Cbfb, Cd274, Cd44, Cd69, Foxp3, Hlx, Hmgb1, Il2, Il4, Il4ra, Irf1, Jak3, Lgals1, Lgals9, Loxl3, Pf4, Rc3h1, Rc3h2, Runx1, Runx3, Smad7,
Socs5, Stat5a, Tbx21, Tnfsf18, Tnfsf4, Vsir, Xcl1, Zbtb7b, Zc3h12a, Zfp35
